histone methyltransferase activity (GO:0042054)
Homo sapiens, miEAA, GO Annotations indirect mature

microRNAs (399):
hsa-miR-4426, hsa-miR-6505-5p, hsa-miR-5591-3p, hsa-miR-661, hsa-miR-892c-3p, hsa-miR-302a-3p, hsa-miR-106b-5p, hsa-miR-589-3p, hsa-miR-4665-5p, hsa-miR-548d-5p, hsa-miR-548au-5p, hsa-miR-25-3p, hsa-miR-4796-3p, hsa-miR-6842-5p, hsa-miR-1296-3p, hsa-miR-5585-3p, hsa-miR-4674, hsa-miR-877-3p, hsa-miR-3977, hsa-miR-548ak, hsa-miR-6879-5p, hsa-miR-6728-3p, hsa-miR-30b-5p, hsa-miR-942-5p, hsa-miR-1229-3p,
hsa-miR-6751-5p, hsa-miR-200a-3p, hsa-miR-3975, hsa-miR-4779, hsa-miR-483-3p, hsa-miR-451b, hsa-miR-3130-5p, hsa-miR-3149, hsa-miR-373-3p, hsa-miR-548av-5p, hsa-miR-151a-3p, hsa-miR-1207-5p, hsa-miR-8054, hsa-miR-4632-5p, hsa-miR-6809-3p, hsa-miR-548am-5p, hsa-miR-125b-5p, hsa-miR-29c-3p, hsa-miR-302c-3p, hsa-miR-767-5p, hsa-miR-3689d, hsa-miR-98-5p, hsa-miR-27b-3p, hsa-miR-340-3p, hsa-miR-3978,
hsa-miR-6838-5p, hsa-miR-4676-3p, hsa-miR-4482-5p, hsa-miR-4436a, hsa-miR-1260b, hsa-miR-5581-5p, hsa-miR-6837-3p, hsa-miR-15a-5p, hsa-miR-3914, hsa-miR-616-5p, hsa-miR-32-5p, hsa-miR-5010-5p, hsa-miR-6765-3p, hsa-miR-3617-5p, hsa-miR-6721-5p, hsa-miR-526b-3p, hsa-miR-93-3p, hsa-miR-302a-5p, hsa-miR-548y, hsa-miR-6895-5p, hsa-miR-6515-3p, hsa-miR-3135a, hsa-miR-4261, hsa-miR-92b-3p, hsa-miR-124-3p,
hsa-miR-6893-5p, hsa-miR-541-5p, hsa-miR-101-5p, hsa-miR-6504-5p, hsa-miR-513c-5p, hsa-miR-4530, hsa-miR-1227-5p, hsa-miR-610, hsa-miR-548x-3p, hsa-miR-181c-5p, hsa-miR-6785-5p, hsa-miR-483-5p, hsa-miR-4436b-3p, hsa-miR-6884-5p, hsa-miR-6754-3p, hsa-miR-92a-3p, hsa-miR-27a-3p, hsa-miR-4647, hsa-miR-24-3p, hsa-miR-6872-3p, hsa-miR-6734-5p, hsa-miR-548c-5p, hsa-miR-1909-3p, hsa-miR-6742-5p, hsa-miR-26b-5p,
hsa-miR-4316, hsa-miR-548ap-5p, hsa-miR-363-5p, hsa-miR-4662b, hsa-miR-7111-5p, hsa-miR-7106-5p, hsa-miR-1203, hsa-miR-424-5p, hsa-miR-6877-5p, hsa-miR-1255b-5p, hsa-miR-6745, hsa-miR-3616-3p, hsa-miR-3688-3p, hsa-miR-6794-3p, hsa-miR-15b-5p, hsa-miR-6851-5p, hsa-miR-6797-5p, hsa-miR-548as-5p, hsa-miR-4472, hsa-miR-1260a, hsa-miR-4700-3p, hsa-miR-6794-5p, hsa-miR-559, hsa-miR-29a-5p, hsa-miR-3165,
hsa-miR-6870-5p, hsa-miR-6835-5p, hsa-miR-342-3p, hsa-miR-3185, hsa-miR-329-5p, hsa-miR-302e, hsa-miR-4437, hsa-miR-5580-3p, hsa-miR-498-5p, hsa-miR-17-3p, hsa-miR-4778-3p, hsa-miR-6722-3p, hsa-miR-30b-3p, hsa-miR-372-5p, hsa-miR-194-5p, hsa-miR-617, hsa-miR-5685, hsa-miR-548am-3p, hsa-miR-423-3p, hsa-miR-548ae-3p, hsa-miR-320a-3p, hsa-miR-4443, hsa-miR-548ab, hsa-miR-3142, hsa-miR-218-5p,
hsa-miR-940, hsa-miR-6883-5p, hsa-miR-615-3p, hsa-miR-375-3p, hsa-miR-548i, hsa-miR-4330, hsa-miR-10b-5p, hsa-miR-371a-5p, hsa-miR-6505-3p, hsa-miR-6757-5p, hsa-miR-92a-2-5p, hsa-miR-1915-5p, hsa-miR-5010-3p, hsa-miR-514b-5p, hsa-miR-6865-3p, hsa-miR-6840-3p, hsa-miR-195-5p, hsa-miR-185-5p, hsa-miR-3689a-3p, hsa-miR-3619-5p, hsa-miR-371b-5p, hsa-miR-128-1-5p, hsa-miR-1912-3p, hsa-miR-155-5p, hsa-miR-548l,
hsa-miR-7843-5p, hsa-miR-4763-3p, hsa-miR-181d-5p, hsa-miR-4433a-5p, hsa-miR-4297, hsa-miR-29b-3p, hsa-miR-6825-5p, hsa-miR-6762-5p, hsa-miR-4663, hsa-miR-181a-5p, hsa-miR-4781-3p, hsa-miR-1245b-5p, hsa-miR-1249-5p, hsa-miR-20a-5p, hsa-miR-4666b, hsa-miR-30c-5p, hsa-miR-28-5p, hsa-miR-429, hsa-miR-6813-3p, hsa-miR-6756-5p, hsa-miR-4632-3p, hsa-miR-5690, hsa-miR-193b-3p, hsa-miR-3689b-3p, hsa-miR-320c,
hsa-miR-6777-5p, hsa-miR-4753-3p, hsa-miR-3919, hsa-miR-4259, hsa-miR-193b-5p, hsa-miR-214-3p, hsa-miR-26a-5p, hsa-miR-649, hsa-miR-6752-5p, hsa-miR-520c-3p, hsa-miR-4710, hsa-miR-3691-5p, hsa-miR-3679-3p, hsa-miR-3689c, hsa-miR-548bb-3p, hsa-miR-200b-3p, hsa-miR-412-3p, hsa-miR-6808-5p, hsa-miR-562, hsa-miR-548aq-3p, hsa-miR-6787-3p, hsa-miR-3622a-3p, hsa-miR-137-3p, hsa-miR-106b-3p, hsa-miR-1255a,
hsa-miR-6788-5p, hsa-miR-4723-5p, hsa-miR-302b-3p, hsa-miR-548ad-5p, hsa-miR-1295b-5p, hsa-miR-485-5p, hsa-miR-520b-3p, hsa-miR-548h-5p, hsa-miR-20b-5p, hsa-miR-186-5p, hsa-miR-5194, hsa-miR-3681-3p, hsa-miR-6799-5p, hsa-let-7e-5p, hsa-miR-217-5p, hsa-miR-6779-5p, hsa-miR-548ay-5p, hsa-miR-5093, hsa-let-7b-5p, hsa-miR-423-5p, hsa-miR-574-3p, hsa-miR-5692a, hsa-miR-29a-3p, hsa-miR-7110-5p, hsa-miR-6875-3p,
hsa-miR-1914-3p, hsa-miR-16-5p, hsa-miR-4662a-5p, hsa-miR-4659a-3p, hsa-miR-548ar-5p, hsa-miR-520a-3p, hsa-miR-548o-5p, hsa-miR-6515-5p, hsa-miR-6734-3p, hsa-miR-548ae-5p, hsa-miR-6766-5p, hsa-miR-30d-5p, hsa-miR-127-3p, hsa-miR-3663-3p, hsa-miR-141-5p, hsa-miR-140-3p, hsa-miR-7856-5p, hsa-miR-3622b-3p, hsa-miR-2467-5p, hsa-miR-452-5p, hsa-miR-30a-5p, hsa-miR-196b-3p, hsa-miR-548j-5p, hsa-miR-21-3p, hsa-miR-4728-5p,
hsa-miR-331-3p, hsa-miR-548aq-5p, hsa-miR-512-5p, hsa-miR-6716-5p, hsa-miR-30c-1-3p, hsa-miR-548z, hsa-miR-3116, hsa-miR-200c-3p, hsa-miR-548ah-3p, hsa-miR-373-5p, hsa-miR-7112-5p, hsa-miR-378a-5p, hsa-let-7c-5p, hsa-miR-4690-3p, hsa-miR-7-5p, hsa-miR-3184-5p, hsa-miR-571, hsa-let-7a-5p, hsa-miR-641, hsa-miR-3200-3p, hsa-miR-519d-3p, hsa-miR-484, hsa-miR-101-3p, hsa-miR-502-5p, hsa-miR-4425,
hsa-miR-548b-5p, hsa-miR-487b-3p, hsa-miR-4447, hsa-miR-708-5p, hsa-miR-4519, hsa-miR-6738-5p, hsa-miR-4465, hsa-miR-3160-5p, hsa-miR-611, hsa-miR-4709-3p, hsa-miR-194-3p, hsa-miR-7855-5p, hsa-miR-411-5p, hsa-miR-887-5p, hsa-miR-6845-5p, hsa-miR-93-5p, hsa-miR-497-5p, hsa-miR-6804-5p, hsa-miR-4764-5p, hsa-miR-335-5p, hsa-miR-130b-3p, hsa-miR-3188, hsa-miR-590-3p, hsa-miR-548w, hsa-miR-3609,
hsa-miR-934, hsa-miR-548aj-3p, hsa-miR-520d-3p, hsa-miR-1297, hsa-miR-1827, hsa-miR-548j-3p, hsa-miR-21-5p, hsa-miR-6832-5p, hsa-miR-761, hsa-miR-6780a-3p, hsa-miR-216a-3p, hsa-miR-6735-5p, hsa-miR-625-5p, hsa-miR-1208, hsa-miR-184, hsa-miR-6165, hsa-miR-19b-3p, hsa-miR-199a-5p, hsa-miR-548ac, hsa-miR-181b-5p, hsa-miR-30c-2-3p, hsa-miR-1273h-5p, hsa-miR-1226-3p, hsa-miR-4659b-3p, hsa-miR-548a-5p,
hsa-miR-302d-3p, hsa-miR-3155b, hsa-miR-30e-5p, hsa-miR-196a-5p, hsa-miR-1275, hsa-miR-1303, hsa-miR-4716-3p, hsa-miR-223-3p, hsa-miR-125a-3p, hsa-miR-3155a, hsa-miR-5698, hsa-miR-128-2-5p, hsa-miR-1236-3p, hsa-miR-2113, hsa-miR-6889-5p, hsa-miR-3131, hsa-miR-548d-3p, hsa-miR-3150b-3p, hsa-miR-6746-3p, hsa-miR-149-3p, hsa-miR-128-3p, hsa-miR-17-5p, hsa-miR-532-3p, hsa-miR-1224-3p, hsa-miR-548ah-5p,
hsa-miR-520e-3p, hsa-miR-138-5p, hsa-miR-548h-3p, hsa-miR-548k, hsa-miR-3064-5p, hsa-miR-548bb-5p, hsa-miR-126-3p, hsa-miR-889-3p, hsa-miR-6803-5p, hsa-miR-5000-3p, hsa-miR-19a-3p, hsa-miR-372-3p, hsa-miR-106a-5p, hsa-miR-4283, hsa-miR-766-5p, hsa-miR-652-3p, hsa-miR-4756-3p, hsa-miR-542-5p, hsa-miR-4525, hsa-miR-150-5p, hsa-miR-144-3p, hsa-miR-10a-5p, hsa-miR-6780a-5p, hsa-miR-4784
